# GOBP_REGULATION_OF_VASCULAR_PERMEABILITY

Organism: Mus musculus
Source: MSigDB 2026.2.Mm, GO biological process

regulation of vascular permeability

Members (61):
- Abcc8 (ATP-binding cassette, sub-family C member 8)
- Abr (active BCR-related gene)
- Adm (adrenomedullin)
- Adora2a (adenosine A2a receptor)
- Akap12 (A kinase anchor protein 12)
- Amot (angiomotin)
- Angpt1 (angiopoietin 1)
- Apoe (apolipoprotein E)
- Arhgap35 (Rho GTPase activating protein 35)
- Arpin (actin-related protein 2/3 complex inhibitor)
- Bcr (BCR activator of RhoGEF and GTPase)
- Bmp6 (bone morphogenetic protein 6)
- C2cd4a (C2 calcium-dependent domain containing 4A)
- C2cd4b (C2 calcium-dependent domain containing 4B)
- Capn1 (calpain 1)
- Ccl4 (C-C motif chemokine ligand 4)
- Cdh5 (cadherin 5)
- Ceacam1 (CEA cell adhesion molecule 1)
- Cldn5 (claudin 5)
- Ctnnbip1 (catenin beta interacting protein 1)
- Cxcr2 (C-X-C motif chemokine receptor 2)
- Ddah1 (dimethylarginine dimethylaminohydrolase 1)
- Ehf (ets homologous factor)
- Fermt2 (fermitin family member 2)
- Fgfbp3 (fibroblast growth factor binding protein 3)
- Gm45837
- Gpr4 (G protein-coupled receptor 4)
- Hrh1 (histamine receptor H1)
- Ifnb1 (interferon beta 1, fibroblast)
- Il18 (interleukin 18)
- Lcn10 (lipocalin 10)
- Nos3 (nitric oxide synthase 3, endothelial cell)
- Nppa (natriuretic peptide type A)
- Nppb (natriuretic peptide type B)
- Npr1 (natriuretic peptide receptor 1)
- Nr3c1 (nuclear receptor subfamily 3, group C, member 1)
- Ocln (occludin)
- Pde3a (phosphodiesterase 3A, cGMP inhibited)
- Plec (plectin)
- Plvap (plasmalemma vesicle associated protein)
- Prkaa1 (protein kinase, AMP-activated, alpha 1 catalytic subunit)
- Prkg1 (protein kinase, cGMP-dependent, type I)
- Ptp4a3 (protein tyrosine phosphatase 4a3)
- Ptprj (protein tyrosine phosphatase receptor type J)
- Ramp2 (receptor (calcitonin) activity modifying protein 2)
- Sbp (spermine binding protein)
- Sbpl (spermine binding protein-like)
- Sell (selectin, lymphocyte)
- Sh3gl2 (SH3-domain GRB2-like 2)
- Slit2 (slit guidance ligand 2)
- Spry1 (sprouty RTK signaling antagonist 1)
- Tacr1 (tachykinin receptor 1)
- Tacr2 (tachykinin receptor 2)
- Tgfb1 (transforming growth factor, beta 1)
- Tjp1 (tight junction protein 1)
- Tjp2 (tight junction protein 2)
- Tjp3 (tight junction protein 3)
- Trpv4 (transient receptor potential cation channel, subfamily V, member 4)
- Ucn (urocortin)
- Vegfa (vascular endothelial growth factor A)
- Zeb2 (zinc finger E-box binding homeobox 2)

Exact source: GO:0043114
